Organism: Homo sapiens
Source: Harmonizome dataset GWAS Catalog SNP-Phenotype Associations
Set type: phenotype
Association: gene-phenotype associations by manual GWAS curation
Measurement: genetic association by data aggregation from genome-wide association and other genetic association studies

Genes (9):
- ERG (ETS transcription factor ERG)
- ITGA4 (integrin subunit alpha 4)
- CDK6 (cyclin dependent kinase 6)
- NAALAD2 (N-acetylated alpha-linked acidic dipeptidase 2)
- STXBP6 (syntaxin binding protein 6)
- ACOXL (acyl-CoA oxidase like)
- TAS1R1 (taste 1 receptor member 1)
- LOC101927844
- SLC9A4 (solute carrier family 9 member A4)

Set: White blood cell types
Link: https://www.ebi.ac.uk/gwas/search?query=White blood cell types
